Organism: Homo sapiens
Source: Harmonizome dataset PFOCR Pathway Figure Associations 2024
Set type: pathway
Association: protein-pathway associations extracted from figures in published literature
Measurement: association by literature curation

Genes (13):
APC, AXIN1, CTNNB1, GNA11, GNAS, GSK3B, LRP5, LRP6, MYC, NOTCH1, NOTCH3, NOTCH4, RHOA

Gene list: PMC10377024__F7
Landscape of Genetic Mutations in Appendiceal Cancers (Pathway Figure Optical Character Recognition, )
Study: PMC10377024
Link: https://pfocr.wikipathways.org/figures/PMC10377024__F7.html
